microRNA set: ALG2
Species: Homo sapiens
Database: miEAA, miRTarBase mature

microRNAs (6):
- hsa-miR-103a-3p
- hsa-miR-124-3p
- hsa-miR-19a-3p
- hsa-miR-1-3p
- hsa-miR-19b-3p
- hsa-miR-16-5p
